Organism: Gallus gallus
Source: Gene Ontology annotations
Aspect: molecular function
Evidence codes: IBA biological aspect of ancestor; IEA electronic annotation

Genes annotated directly (5):
- AQP10 (aquaporin 10): enables, IBA
- AQP3 (aquaporin 3): enables, IBA
- AQP7 (aquaporin 7): enables, IBA
- LOC107051909: enables, IEA; IBA
- SLC14A2 (solute carrier family 14 member 2): enables, IEA; IBA

GO term: urea transmembrane transporter activity
Enables the transfer of urea from one side of a membrane to the other. Urea is the water soluble compound H2N-CO-NH2.
Identifier: GO:0015204
Parent terms: is a transmembrane transporter activity
